Organism: Bos taurus
Source: Gene Ontology annotations
Aspect: biological process
Evidence codes: IEA electronic annotation

Genes annotated directly (2):
- CD74 (CD74 molecule): involved in, IEA
- NOD1 (nucleotide binding oligomerization domain containing 1): involved in, IEA

GO term: positive regulation of dendritic cell antigen processing and presentation
Any process that activates or increases the frequency, rate, or extent of dendritic cell antigen processing and presentation.
Identifier: GO:0002606
Synonyms: up regulation of dendritic cell antigen processing and presentation; up-regulation of dendritic cell antigen processing and presentation; upregulation of dendritic cell antigen processing and presentation
Parent terms: is a positive regulation of antigen processing and presentation; is a regulation of dendritic cell antigen processing and presentation
Regulates: positively regulates dendritic cell antigen processing and presentation
